# Epididymis

Organism: Rattus norvegicus
Source: miEAA, miRWalk Organs mature

microRNAs (2):
rno-miR-200c-3p, rno-miR-335
